Organism: Danio rerio
Source: FishEnrichr library GO Biological Process 2018
Set type: genes annotated to a Gene Ontology biological process

Genes (45):
alas2, bdh2, eef2l2, eefsec, efl1, eftud2, epoa, epob, gars1, gspt1, gtpbp1, gtpbp2b, kin, mrpl24, mrpl41, mrpl51, mrpl52, mrps11, mrps7, mrrf, mttp, nipbla, nipblb, nr1i2, nr5a1a,
rad21a, rpa1, rpa3, rpl11, rpl24, rpl7a, rps14, rps19, rps4x, rps5, si:dkey-37o8, slc40a1, swt1, tatdn1, tbx5a, tfe3a, ticrr, top1b, tsfm, zgc:173742

Gene set: rpl10a
